Organism: Homo sapiens
Source: ChEA3 tissue library, liver
Content: genes co-expressed with the factor in samples of this tissue

Co-expressed genes (300):
PLOD2 IGKV1OR-2 PNMA2 CAV1 RP11-460B17.1 HTR1B CRIM1 RP11-298A10.2 TUBB6 MGARP PROCR SPACDR PFKP OR2BH1P PTX3 CD59 CCDC190 MCAM CRYBG3 COL13A1 SMURF2 LAMA4 ARSJ FRMPD4 IGKV1OR-3
ESM1 ECSCR APLN ARHGAP29 SERPINE1 MMRN1 KCNAB1 POFUT4 SNAPC1 GBE1 R3HDM2P1 ZDHHC13 HHIP ZNF355P CDCP1 CD9 EEF1A1 EHD4 RP11-295P22.2 HSPD1P16 MYO5A KIAA1549L PCDH10 CH17-296N19.1 CEP170
EFEMP1 CAVIN1 CDH5 PLAT MYCT1 ACVRL1 HOXA9 SASH1 TNFRSF10D RGS5 CYP26C1 CEP55 NLGN1 MYOF SLC32A1 SLFN11 GSDMC GALNT1 RP11-203P23.2 POGLUT3 RP11-331H2.4 AP005901.1 HIF1A KPNA4 GNG12
MMRN2 BTBD10 NUDCD1 ADAMTS18 BMX KLHL4 RP11-331F4.4 PLXNA2 SPOCK1 TINAGL1 UBA6 ATL3 AXL HOXA10 HTR5A HOXD8 CNTNAP3 EPB41L3 CLDN11 TNPO1 KSR2 RP11-355I22.8 PPM1F ODAD2 HOXA6
TXNDC5 AKAP12 ELAPOR2 ADSS2 RP11-460N11.2 ERAP2 SERPINB2 MICB ARHGEF28 ADAM9 PREX2 EDN1 MECOM SEMA3F RP11-57K17.1 TIE1 HOXA11 ABCA3 INSYN2B GLCE TRPC4 THBS1 OR7E2P SWAP70 NFE2L3
ANKRD1 MYH9 VEGFC NFU1P2 LUZP1 PTPN14 NCEH1 CTNNAL1 IFNE PTTG1IP SLC7A11 CLIC4 NRIP3 DNAH8 GPR176 WDFY1 BNIP3P4 ADGRL4 RP11-101E3.5 AFAP1 HOXD3 DLG1 AKT3 FNDC3CP DPYSL4
RELL1 STEAP1B HOXA7 PITRM1 PGM2 DDX50 SEPTIN10 ARHGAP24 PTGFRN CLIP4 TWF1 RAX EIF2S3B SLC35F2 LATS2 RAB8B RPSAP52 SAMD8 FGD5 HERC4 EOGT GLTP LSM11 ABL2 TPM4
MTHFD1L CALCRL NALCN LBX1 FEZ2 SLFN12 IFNWP19 SETP6 EFL1 CDC50A NXPE2P1 MSANTD3 NKX6-1 SRPX2 BLID INTS13 HOXA5 FLNB ITGA5 HSPA12B DPY19L1 ECT2 MSN CCIN CDYL2
DDHD2 ECE1 EIF4H CACNA2D1 UBE3C MT3 STX6 RP11-382A20.3 DNASE1L1 FRMD5 TRIO TMEM158 CCDC50 TEK WWTR1 BMP6 LRP8 CCNA1 TMOD3 DHH RP6-191P20.3 ADGRG6 RECQL SNRK SYNJ2
AFAP1L1 LRRC8C SACS CNTNAP3B NUP58 DNAH11 RBMS2 EGFL7 WSCD1 MTMR6 PRSS23 BTBD1 EMCN FHL2 COL8A1 UGCG RPS20P31 YWHAG ADTRP NUTM1 ENO1 FAR2 ULBP2 NOMO3 CDK17
ICAM2 CCDC140 PPP1R14BP3 GNB4 ZDHHC2 NT5E SLC4A7 ABCE1 AC092664.1 HOXB7 SRGN AK3P4 KIF5B DIAPH3 VWF RAI14 SNTB2 RRM2B FLNA DEPDC1 REEP3 NYAP1 HSPA8 NOS3 DCHS1
IPO7 CAV2 TRIM37 AC098826.5 UHRF2 BHLHE23 SLC25A24 IGF2BP3 CSNK1A1 RP11-46D6.5 NTN4 E2F7 MEGF6 MFRP ACOT9 RP11-348M3.6 SHROOM4 CCN2 NAMPTP2 SLK SNX2P2 HOXB4 SMCO2 UNCX BCAT1

Transcription factor: ARNTL2 (basic helix-loop-helix ARNT like 2)
